Organism: Mus musculus
Source: MSigDB 2026.2.Mm, GO biological process

Members (156):
Abl1 Abl2 Adm Alx1 Apaf1 Arhgap35 Arid1a Bbs4 Bcl10 Bmp4 Bmp5 Bmp7 Brd2 Brpf1 Casp3 Casp8 Cc2d2a Cdk20 Cecr2 Celsr1 Cfl1 Cited2 Cluap1 Cobl Coq7
Cthrc1 Ctnnb1 Deaf1 Dlc1 Dvl2 Enah Folr1 Fuz Fzd3 Fzd6 Gata3 Gatad2a Gdf7 Gdnf Glmn Grem1 Grhl2 Grhl3 Hand1 Hectd1 Hes5 Hif1a Hnf1b Hs2st1 Ift122
Ift172 Ift52 Ift57 Ipmk Irx1 Irx2 Irx3 Kat2a Kdm2a Kdm2b Kdm6a Kif20b Lhx2 Lias Lmo4 Lrp2 Lrp6 Luzp1 Map3k7 Med12 Mib1 Mir216a Mir216b Mir217 Mks1
Mthfd1 Mthfd1l Mthfr Nckap1 Nodal Nog Nup50 Opa1 Osr1 Ovol2 Pax2 Pax3 Pax8 Pfn1 Phactr4 Plxnb2 Prickle1 Prkaca Prkacb Ptch1 Ptk7 Rab23 Rala Rara Rarg
Ret Rgma Rock2 Rps7 Sall1 Sall4 Scrib Sdc4 Sec24b Sema4c Setd2 Sfrp1 Sfrp2 Shank3 Shh Shroom3 Six1 Six4 Ski Slc39a12 Smarca1 Smarca5 Sox8 Sox9 Specc1l
Spint1 Spint2 St14 Stil Stk3 Stk4 Sufu T Tctn1 Tead2 Tfap2a Tgfb1 Tgfb2 Tgif1 Tmed2 Traf6 Trim71 Tsc1 Tsc2 Tulp3 Twist1 Vangl2 Vasp Wdr83 Wnt4
Wnt5a Wnt6 Wnt9b Zeb2 Zic2 Zic5

Gene list: GOBP_EMBRYONIC_EPITHELIAL_TUBE_FORMATION
embryonic epithelial tube formation
Exact source: GO:0001838
